Structure: PVU
Species: Caenorhabditis elegans
Database: WormBase anatomy annotations
Description: Neuron class of one male-specific interneuron, called PVPL in hermaphrodite.
Identifier: WBbt:0007836
Parent terms: is a interneuron; is a male-specific

Genes expressed here (2):
- pdf-1 (Pigment dispersing factor homolog pdf-1): WBPaper00041718
- ntr-2 (Nematocin receptor 2): uncertain, WBPaper00041684
